DNA biosynthetic process
Candida dubliniensis CD36, Gene Ontology annotations

The biosynthetic process resulting in the formation of DNA.

Identifier: GO:0071897
Synonyms: DNA anabolism; DNA biosynthesis; DNA formation; DNA synthesis
Parent terms: is a DNA metabolic process; is a nucleic acid biosynthetic process
Child terms with annotated genes: DNA synthesis involved in DNA repair (2); DNA synthesis involved in DNA replication (3)
Aspect: biological process
Evidence codes: IEA electronic annotation

Genes annotated directly (2):
- CD36_80760 (DNA ligase (ATP)): acts upstream of or within, IEA
- LIG4 (DNA ligase (ATP)): acts upstream of or within, IEA

Further genes annotated to more specific terms (5):
- HYS2 (DNA-directed DNA polymerase delta subunit)
- POL3 (DNA-directed DNA polymerase delta)
- POL30 (proliferating cell nuclear antigen)
- RAD32 (DNA-directed DNA polymerase eta)
- REV3 (Rev3p)
